Mucin type O-Glycan biosynthesis
Homo sapiens, miEAA, miRPathDB KEGG mature

microRNAs (6):
hsa-miR-6844, hsa-miR-3157-3p, hsa-miR-4289, hsa-miR-1256, hsa-miR-18b-3p, hsa-miR-365a-3p
